Set: PMC4696840 F3
Species: Homo sapiens
Database: Enrichr library PFOCR Pathways 2023
Study: PMC4696840
Set type: genes read from a pathway figure of a published paper
Resource: https://pfocr.wikipathways.org/

Genes (10):
BAX, BCL2, EGFR, GLS, HGF, HK2, MTOR, PDK1, PTEN, TIGAR
